Organism: Homo sapiens
Source: Harmonizome dataset TargetScan Predicted Conserved microRNA Targets
Set type: microRNA
Association: target gene-microRNA associations predicted using conserved miRNA seed sequences
Measurement: association by computational motif search

Genes (275):
S100PBP, TGFBR3, MEN1, PTGIR, TWNK, PTGER4, UXT, FGF1, AVL9, BTG4, MYCBP2, HIVEP2, XPO4, ANAPC7, WASHC4, KCNJ2, HLA-DOB, TNFSF9, PIK3CD, ABLIM2, SLC20A2, KLHL21, IFNAR1, PTPRE, PCDH19,
STRN, PIKFYVE, HSPG2, FOSL2, TOPBP1, HK2, LYSMD1, PRRT2, LTBP2, ZNF667, KIAA1549, DPYSL2, SLC6A1, DACH1, TRPS1, CSRNP2, HOXA5, HTT, ACVR1B, FNDC5, CRTC3, ZSWIM6, VCP, DCLK3, MAP2,
RTN3, HNRNPUL2, PEA15, PI4KB, RHOBTB1, CBLN3, TRIM71, TBC1D24, RIMS2, MTF2, APBA1, SAMD4B, RETREG1, FXYD7, N4BP2L2, SNN, SORBS2, IL20RB, ZNF322, UBAP2L, MYO7A, MAGI1, TRIOBP, LCOR, POLH,
GTF3C4, STX5, MED15, LDLRAD3, NXPH2, YTHDF3, PRM1, TNRC6C, MMP14, SERTAD1, COL11A2, UBN2, PKNOX1, MAP4K2, MINK1, BCL7B, EIF4G2, TMEM121B, DCHS1, FCRL5, TNK2, RRP12, CHST11, ESS2, SOX21,
CNNM1, ESYT1, EMX1, DELE1, RARG, FAM110B, CRTC2, DND1, KLF12, RHOBTB3, GLDN, CD40, DCBLD2, FBXO11, LDLR, CRTAP, GIGYF1, PTP4A2, SGSM2, QTMAN, ADD2, MOG, APLN, PRP4K, DCP1A,
TEP1, LCLAT1, MAP3K11, GDNF, KDM4A, TRAPPC14, LRTM2, SMARCA2, PAFAH1B2, ATP7B, SLC11A2, FHL1, MYOZ3, CAMKK1, OTUD7B, GRB10, TEX19, NT5C2, CNTN2, RBMS2, CEP170B, GPX3, SNX17, ADGRB3, OSR1,
LOC100130705, RAB8B, TMEM260, SLC6A4, EIF5, PGBD5, B3GALT5, TEX261, NR5A1, CALU, ABRAXAS2, TNPO2, LAT, LYPLA2, TCEANC2, RCSD1, ZNF24, KDM7A, DENND1B, ITGA10, LONRF2, SEC24C, PELI3, FANCI, CELSR2,
PALM, TBKBP1, CES4A, ASIC1, HNRNPC, ATP1B2, DOLPP1, NFE2L1, PRTG, RAB4B, DTX4, SPOCK2, ATRN, NLGN4Y, SBNO1, PITPNA, GIT1, UBE2R2, FOXO4, THRA, OLA1, NLGN4X, USP2, HIPK1, MAPKAPK2,
SEMA4G, MEF2D, RNF8, RIOX2, PRR14L, CIRBP, SERINC5, TSPOAP1, SP6, PALM2AKAP2, CBARP, ZFYVE1, GATAD2B, KIF21B, MDGA2, ZDHHC3, AP1G1, PHC2, ALPK3, HIF1AN, SCARA3, RPH3A, FOXN3, ATXN7L3, TTC9,
MBD2, RNF40, CAPN6, ZER1, ANKRD52, PCBP2, MTF1, ZSWIM5, SF3A1, MATCAP1, PDAP1, RALGPS2, EDA, CTDSP2, HIC2, ZNF592, SLAIN2, ASPNAT, POU2F1, SYNCRIP, RAP2A, ZC3H7B, CBL, NSD2, GPR173,
STXBP5L, PDE7B, GJC1, SPRY3, SZRD1, GLYR1, EDC3, ARHGAP5, ARFGEF3, PACSIN1, PPP1CB, PLXNA2, PLEKHM3, GGA2, JAKMIP3, SHISA6, SPIN1, TET3, SPATS2L, PRCD, TNNI1, NAV1, INKA2, IGF2, CYB561D1

Gene list: hsa-miR-3155
Link: http://www.targetscan.org/cgi-bin/targetscan/vert_70/targetscan.cgi?mirg=hsa-miR-3155
